Organism: Rattus norvegicus
Source: Gene Ontology annotations
Aspect: biological process
Evidence codes: IBA biological aspect of ancestor; IEA electronic annotation; ISO sequence orthology

Genes annotated directly (2):
- Angel1 (angel homolog 1): involved in, IBA
- Angel2 (angel homolog 2): involved in, IBA; IEA; ISO

GO term: mitochondrial mRNA 3'-end processing
Any process involved in forming the mature 3' end of an mRNA molecule that derives from the mitochondrial genome.
Identifier: GO:0090616
Parent terms: is a mitochondrial RNA 3'-end processing; is a mRNA 3'-end processing; is a mitochondrial mRNA processing
